# PMC9538974-JCB 202111137 TableS3.xlsx-AD16 EX527 Up Genes GO BP-Unnamed 36

Organism: Homo sapiens
Source: Enrichr library Rummagene signatures
Set type: gene sets mined from supplementary tables of open-access papers
Resource: https://rummagene.com/

Labelled up (17):
- SKI (SKI proto-oncogene)
- GRB10 (growth factor receptor bound protein 10)
- PPARGC1A (PPARG coactivator 1 alpha)
- FKBP4 (FKBP prolyl isomerase 4)
- MEGF8 (multiple EGF like domains 8)
- NTRK2 (neurotrophic receptor tyrosine kinase 2)
- KIDINS220 (kinase D interacting substrate 220)
- GSK3B (glycogen synthase kinase 3 beta)
- MIA3 (MIA SH3 domain ER export factor 3)
- BCL2L1 (BCL2 like 1)
- STAT3 (signal transducer and activator of transcription 3)
- TMEM38B (transmembrane protein 38B)
- RBPJ (recombination signal binding protein for immunoglobulin kappa J region)
- MTOR (mechanistic target of rapamycin kinase)
- MYO5A (myosin VA)
- UGCG (UDP-glucose ceramide glucosyltransferase)
- GDF5 (growth differentiation factor 5)

Study: PMC9538974
